SARS-CoV perturbation; 283 Down Genes from GEN3VA; Human Vero E6 cells; Accession: GSE30589 Platform: GPL570 Entry 7
Homo sapiens, Enrichr library COVID-19 Related Gene Sets 2021

Study: GSE30589
Set type: gene sets from coronavirus studies: infection signatures, host interactors and screen hits
Resource: https://maayanlab.cloud/covid19/

Genes (252):
ABHD10, ABHD14A, ACADM, ACBD6, ACOT13, ACTC1, ANKRD13A, ANXA3, AP1S1, AP2M1, APBA3, ARHGDIG, ARL6IP5, ARMCX6, ASNSD1, ATP6V0E2, BCHE, BCL2L12, BDNF, BEX1, BUB1B, C8G, CA2, CAPZA2, CCL2,
CCNA2, CD46, CDC25C, CDC7, CDCA2, CDCA3, CDCA8, CDK1, CDO1, CEMIP, CENPC, CENPL, CENPN, CFL2, CHMP4A, CHTF18, CINP, CKAP2L, CKB, CLEC3B, COL11A1, COX7A2, CRADD, CRIP1, CRIP2,
CRYZ, CTSL, DAD1, DDX1, DEPDC7, DHX15, DSPP, DYNLT1, EDN2, EEF1B2, EIF2D, EIF2S3, ELOVL4, EPCAM, EXT1, FABP5, FAM216A, FANCG, FBXO5, FUOM, GABPB1, GDAP1, GDPD3, GEMIN2, GGPS1,
GINS1, GLIPR1, GLMN, GMDS, GMNN, GNAZ, GRAMD4, GSTM5, GSTO1, GXYLT2, HAT1, HAUS7, HCCS, HTRA1, HYOU1, IFT88, IMMP1L, INMT, ISCA2, ISG20, JPH1, KBTBD8, KIF18A, KIF18B, KRT20,
L3HYPDH, LEO1, LRP11, LRRC15, LRRC3B, LRRN4, LSM2, MAGOH, MAGOHB, MCM5, MED10, MELK, METTL25, MIF, MITD1, MKKS, MMGT1, MMP9, MND1, MOSPD1, MPND, MRAP2, MRPL27, MRPL42, MRPL46,
MRPL47, MRPS35, MSLN, MT3, NAA10, NDC80, NDUFA13, NDUFAB1, NDUFB5, NEIL3, NGF, NRIP3, NSF, NUDCD3, NUDT9, NUF2, NUP155, NUP43, NUP85, NUSAP1, NUTF2, OCIAD2, OGDH, OLFM4, PBK,
PCDH9, PCSK1, PFDN2, PFN1, PIGF, PIGW, PLCB1, PLOD2, POLE2, PPP3R1, PPY, PRDX5, PRPS1, PRR16, PSAT1, PSD3, PSMB3, PSMB8, PSMB9, PTS, RAB2B, RBM24, RBP5, RBX1, RDM1,
REEP6, RFC4, RMI1, RNPEP, ROMO1, RPA3, RRM1, RWDD4, SAMD13, SAR1A, SH3BGRL2, SLAIN1, SLC35G2, SLC6A9, SLIRP, SNRNP40, SNRPD2, SNRPG, SPARC, SPC25, SPESP1, SRM, SRP9, SRSF1, SRSF2,
SRSF6, SRSF9, STAP2, STAT5A, STEAP1, STXBP1, SUPV3L1, SUSD5, SYTL1, TACC3, TAF12, TAF13, TAGLN, TENM2, TEX30, TFPT, TGFBI, THOP1, TIMM10, TK1, TMA7, TMEM126A, TMEM160, TMEM200A, TMEM258,
TMEM39B, TMEM47, TNNT1, TOP2A, TPRKB, TRA2B, TRIAP1, TROAP, TUBA3D, TUBB, UBE2C, UBE2M, UBE2S, UBE2T, UCHL3, UGT8, UNG, UPP1, UQCRC1, URB2, VAMP5, WFDC3, YIF1A, YIPF3, ZBED8,
ZDHHC15, ZWINT
